Organism: Homo sapiens
Source: miEAA, NPInter mature

microRNAs (136):
- hsa-miR-100-5p
- hsa-miR-103a-2-5p
- hsa-miR-106a-3p
- hsa-miR-106b-3p
- hsa-miR-1197
- hsa-miR-1224-3p
- hsa-miR-125a-3p
- hsa-miR-125b-5p
- hsa-miR-1298-5p
- hsa-miR-130a-3p
- hsa-miR-130b-3p
- hsa-miR-132-3p
- hsa-miR-133b
- hsa-miR-134-5p
- hsa-miR-135b-5p
- hsa-miR-138-2-3p
- hsa-miR-140-3p
- hsa-miR-141-3p
- hsa-miR-142-3p
- hsa-miR-149-3p
- hsa-miR-154-3p
- hsa-miR-155-3p
- hsa-miR-15b-5p
- hsa-miR-16-1-3p
- hsa-miR-181b-3p
- hsa-miR-185-3p
- hsa-miR-186-3p
- hsa-miR-188-3p
- hsa-miR-18a-3p
- hsa-miR-18b-5p
- hsa-miR-190a-5p
- hsa-miR-190b-5p
- hsa-miR-195-3p
- hsa-miR-19b-1-5p
- hsa-miR-200a-5p
- hsa-miR-200b-5p
- hsa-miR-200c-3p
- hsa-miR-204-3p
- hsa-miR-20b-3p
- hsa-miR-21-3p
- hsa-miR-211-3p
- hsa-miR-212-5p
- hsa-miR-217-5p
- hsa-miR-219a-5p
- hsa-miR-296-3p
- hsa-miR-299-3p
- hsa-miR-301a-3p
- hsa-miR-301b-3p
- hsa-miR-302a-3p
- hsa-miR-302b-3p
- hsa-miR-302d-3p
- hsa-miR-302e
- hsa-miR-30b-3p
- hsa-miR-30d-3p
- hsa-miR-30e-3p
- hsa-miR-3118
- hsa-miR-3167
- hsa-miR-320b
- hsa-miR-320c
- hsa-miR-320d
- hsa-miR-323a-3p
- hsa-miR-326
- hsa-miR-330-3p
- hsa-miR-331-3p
- hsa-miR-33a-3p
- hsa-miR-33b-3p
- hsa-miR-340-5p
- hsa-miR-361-3p
- hsa-miR-3666
- hsa-miR-367-3p
- hsa-miR-371a-3p
- hsa-miR-372-3p
- hsa-miR-373-3p
- hsa-miR-374a-3p
- hsa-miR-374b-3p
- hsa-miR-376c-3p
- hsa-miR-378a-5p
- hsa-miR-378b
- hsa-miR-378c
- hsa-miR-378d
- hsa-miR-378e
- hsa-miR-378f
- hsa-miR-378h
- hsa-miR-378i
- hsa-miR-379-3p
- hsa-miR-409-5p
- hsa-miR-410-3p
- hsa-miR-422a
- hsa-miR-424-5p
- hsa-miR-425-5p
- hsa-miR-4262
- hsa-miR-429
- hsa-miR-4295
- hsa-miR-4306
- hsa-miR-4319
- hsa-miR-433-3p
- hsa-miR-4429
- hsa-miR-452-3p
- hsa-miR-454-3p
- hsa-miR-455-3p
- hsa-miR-4644
- hsa-miR-4735-5p
- hsa-miR-4782-5p
- hsa-miR-485-3p
- hsa-miR-488-3p
- hsa-miR-489-3p
- hsa-miR-490-3p
- hsa-miR-493-5p
- hsa-miR-494-3p
- hsa-miR-495-3p
- hsa-miR-497-3p
- hsa-miR-501-3p
- hsa-miR-502-5p
- hsa-miR-503-3p
- hsa-miR-519d-3p
- hsa-miR-520a-5p
- hsa-miR-520b-3p
- hsa-miR-520c-3p
- hsa-miR-520d-5p
- hsa-miR-520e-3p
- hsa-miR-520f-3p
- hsa-miR-526b-3p
- hsa-miR-542-3p
- hsa-miR-543
- hsa-miR-5590-3p
- hsa-miR-5688
- hsa-miR-582-3p
- hsa-miR-590-3p
- hsa-miR-613
- hsa-miR-6835-3p
- hsa-miR-6884-5p
- hsa-miR-7-2-3p
- hsa-miR-708-3p
- hsa-miR-758-3p
- hsa-miR-9-5p
- hsa-miR-93-3p

microRNA set: NONHSAG021363
